Organism: Homo sapiens
Source: miEAA, GO Annotations indirect mature

microRNAs (1):
hsa-miR-26b-5p

microRNA set: alpha-1B adrenergic receptor binding (GO:0031692)
